Organism: Macaca mulatta
Source: Gene Ontology annotations
Aspect: biological process
Evidence codes: IEA electronic annotation

Genes annotated directly (1):
- PID1 (phosphotyrosine interaction domain containing 1): involved in, IEA

Further genes annotated to more specific terms (1):
- VSTM2A (V-set and transmembrane domain containing 2A)

GO term: positive regulation of fat cell proliferation
Any process that activates or increases the rate or extent of fat cell proliferation.
Identifier: GO:0070346
Synonyms: positive regulation of adipocyte proliferation; positive regulation of adipose cell proliferation; up regulation of fat cell proliferation; up-regulation of fat cell proliferation; upregulation of fat cell proliferation
Parent terms: is a positive regulation of cell population proliferation; is a regulation of fat cell proliferation
Regulates: positively regulates fat cell proliferation
Child terms with annotated genes: positive regulation of white fat cell proliferation (1)
